Organism: Bos taurus
Source: Gene Ontology annotations
Aspect: biological process
Evidence codes: IEA electronic annotation

Genes annotated directly (1):
- MTOR (mechanistic target of rapamycin kinase): involved in, IEA

Further genes annotated to more specific terms (21):
A0A3Q1NI96, ACTN2, ADPRHL1, ALPK2, ALPK3, ASB2, BMP10, CSRP3, CXADR, JAG1, LRRC10, MAML1, MYH11, NEBL, NKX2-6, NOTCH1, PDGFRB, PRICKLE1, PROX1, SHOX2, TCAP

GO term: cardiac cell development
The process whose specific outcome is the progression of a cardiac cell over time, from its formation to the mature state. A cardiac cell is a cell that will form part of the cardiac organ of an individual.
Identifier: GO:0055006
Synonyms: cardiocyte development
Parent terms: is a cell development; part of cardiocyte differentiation
Child terms with annotated genes: cardiac muscle cell development (19); cardiac vascular smooth muscle cell development (1); endocardial cushion cell development (1)
